endothelial cell proliferation (GO:0001935)
Rattus norvegicus, miEAA, GO Annotations indirect mature

microRNAs (18):
rno-miR-125a-3p, rno-miR-125a-5p, rno-miR-141-3p, rno-miR-150-5p, rno-miR-192-5p, rno-miR-200a-3p, rno-miR-200b-3p, rno-miR-200c-3p, rno-miR-203a-3p, rno-miR-215, rno-miR-29a-3p, rno-miR-29b-3p, rno-miR-29c-3p, rno-miR-429, rno-miR-455-5p, rno-miR-494-3p, rno-miR-99a-5p, rno-miR-9a-5p
